GOBP_POSITIVE_REGULATION_OF_GAP_JUNCTION_ASSEMBLY
Homo sapiens, MSigDB 2026.2.Hs, GO biological process

positive regulation of gap junction assembly

Exact source: GO:1903598

Members (6):
IRX3, AGT, CNTNAP2, ACE2, CAV1, TBX5
